microRNA set: U4 snRNP
Species: Homo sapiens
Database: miEAA, miRPathDB GO Cellular component mature

microRNAs (3):
hsa-miR-484, hsa-miR-193b-3p, hsa-miR-4743-5p
